Organism: Homo sapiens
Source: Human Phenotype Ontology gene annotations

Genes with this phenotype in their diseases (1):
- LRP5 (LDL receptor related protein 5): autosomal dominant osteosclerosis, Worth type (OMIM:144750)

Phenotype: Metacarpal diaphyseal endosteal sclerosis
Increase in bone density in the diaphyseal (shaft) region of a metacarpal bone.
Identifier: HP:0006174
Parent terms: is a Abnormal metacarpal morphology; is a Increased bone mineral density
